Organism: Homo sapiens
Source: Enrichr library PFOCR Pathways 2023
Set type: genes read from a pathway figure of a published paper
Resource: https://pfocr.wikipathways.org/

Genes (20):
- TAB3 (TGF-beta activated kinase 1 (MAP3K7) binding protein 3)
- TLR7 (toll like receptor 7)
- LBP (lipopolysaccharide binding protein)
- TRAF6 (TNF receptor associated factor 6)
- IRAK4 (interleukin 1 receptor associated kinase 4)
- IRF5 (interferon regulatory factor 5)
- TRAF3 (TNF receptor associated factor 3)
- MAK (male germ cell associated kinase)
- TLR6 (toll like receptor 6)
- TLR2 (toll like receptor 2)
- TLR3 (toll like receptor 3)
- IRAK1 (interleukin 1 receptor associated kinase 1)
- TAB2 (TGF-beta activated kinase 1 (MAP3K7) binding protein 2)
- TLR8 (toll like receptor 8)
- CD14 (CD14 molecule)
- TIRAP (TIR domain containing adaptor protein)
- MYD88 (MYD88 innate immune signal transduction adaptor)
- TLR4 (toll like receptor 4)
- IRF7 (interferon regulatory factor 7)
- IRF3 (interferon regulatory factor 3)

Gene set: PMC7838829 F2
Study: PMC7838829
